Organism: Mus musculus
Source: Alliance of Genome Resources disease annotations
Evidence codes: IEA electronic annotation

Associated genes (1):
- Chrna1 (cholinergic receptor nicotinic alpha 1 subunit): implicated via orthology, IEA based on CHRNA1 (Hsa)

Disease: congenital myasthenic syndrome 1B
A congenital myasthenic syndrome characterized by defects in postsynaptic neuromuscular junctions with early-onset progressive muscle weakness that has material basis in mutation in the CHRNA1 gene on chromosome 2q.
Identifier: DOID:0110662
Synonyms: CMS1B; congenital myasthenic syndrome 1B, fast-channel
Parent terms: is a autosomal dominant disease; is a autosomal recessive disease; is a Congenital Myasthenic Syndrome, Fast-Channel
